# single-stranded DNA endonuclease activity

Organism: Schizosaccharomyces pombe
Source: Gene Ontology annotations
Aspect: molecular function
Evidence codes: IBA biological aspect of ancestor; IDA direct assay; IEA electronic annotation; ISO sequence orthology; ISS sequence or structural similarity

Catalysis of the hydrolysis of ester linkages within a single-stranded deoxyribonucleic acid molecule by creating internal breaks.

Genes annotated directly (5):
- dna2 (DNA replication endonuclease-helicase Dna2): enables, IEA
- mre11 (Mre11 nuclease): enables, IBA; ISO PMID:9651580
- pnu1 (endodeoxyribonuclease Pnu1): enables, IDA PMID:11406279
- rad13 (DNA repair nuclease Rad13): enables, ISO; IBA
- swi10 (DNA repair endonuclease non-catalytic (ERCC1) subunit Swi10): contributes to, ISS

Further genes annotated to more specific terms (1):
rad16

Identifier: GO:0000014
Synonyms: single-stranded DNA endodeoxyribonuclease activity
Parent terms: is a DNA endonuclease activity; is a hydrolase activity, acting on ester bonds
Child terms with annotated genes: 3' overhang single-stranded DNA endonuclease activity (1); 5' overhang single-stranded DNA endonuclease activity (1)
